Set: regulation of cell-cell adhesion
Species: Homo sapiens
Database: Harmonizome dataset GO Biological Process Annotations 2025
Description: Any process that modulates the frequency, rate or extent of attachment of a cell to another cell. (Gene Ontology, GO_0022407)
Link: http://amigo.geneontology.org/amigo/term/GO:0022407
Set type: biological process
Association: gene-biological process associations from curated gene annotations
Measurement: association by literature curation

Genes (47):
ADA ADAM8 AFDN B4GALNT2 CD24 CD47 CEACAM1 CELSR2 CITED2 CNKSR3 DPP4 EFNA5 EPHA7 EPHB3 FERMT3 FLOT2 FSTL3 FUT3 FUT4 FUT7 FUT9 FZR1 GTPBP4 HTN1 JAG1
MDGA1 MEGF10 MINK1 MUC21 NF2 NODAL PKHD1 PKP1 PKP3 PODXL PTK2 PTPRG PTPRR REXO2 RNASE10 SIRPG SPINT2 SRC TENM3 WNT1 YWHAG ZDHHC2
